# postreplication repair

Organism: Homo sapiens
Source: Harmonizome dataset GO Biological Process Annotations 2025
Set type: biological process
Association: gene-biological process associations from curated gene annotations
Measurement: association by literature curation

The conversion of DNA-damage induced single-stranded gaps into large molecular weight DNA after replication. Includes pathways that remove replication-blocking lesions in conjunction with DNA replication. (Gene Ontology, GO_0006301)

Genes (24):
AKTIP, BRCA1, DTL, FAAP20, MSH2, PARP10, PCLAF, PCNA, POLI, POLN, PRIMPOL, RAD18, SPRTN, UBE2A, UBE2B, UBE2N, UBE2NL, UBE2V1, UBE2V2, USP32, USP43, VCP, WDR33, ZBTB1

Link: http://amigo.geneontology.org/amigo/term/GO:0006301
